# Eye-ocular surface cell

Organism: Homo sapiens
Source: Harmonizome dataset Tabula Sapiens Gene-Cell Associations
Set type: cell type
Association: gene-cell type associations by differential expression of gene across cell types
Measurement: gene expression by RNA-seq

ocular surface cell from eye associated with UBERON_0010409 (Tabula Sapiens)

Genes (100):
MMRN1, SCN3B, TBX1, CCL21, PKHD1L1, EFCC1, FLT4, PIEZO2, ANGPT2, GJC2, RELN, MSMP, MROH8, PROX1, SEMA3A, LAYN, RGS16, CNKSR3, LRCOL1, WFS1, UNC5A, PPFIBP1, TIE1, SEMA3D, ACKR2,
KBTBD11, TTN, PRPS2, AKAP12, CD200, TPM1, ABCA3, ACKR5, PCSK6, C2CD4B, HACD1, PALD1, NREP, CUBN, LAMP3, EHHADH, SCN3A, KHK, FXYD2, F2RL3, RAB11FIP3, CSTB, TXNDC5, POPDC1, TMEM38A,
BAMBI, TSPAN5, MMP15, PBLD, SLC25A4, LAPTM4B, PKIA, KIF26B, AK4, FLNC, PGM5, STAB2, CRYZ, DOK4, ACP5, LYVE1, NR2F1, ALPK3, OBSCN, NAV1, EMC10, CRYAB, PFKP, GSTM3, SLC45A3,
NKX3-1, AKR1B1, RASGRF1, TMOD1, FILIP1, BHMT2, TFPI, LPCAT1, CLIC3, KLHL4, CMBL, LRRK2, S100P, HYAL2, RNF152, CRYL1, PEG10, OSBP2, SLC16A4, ISYNA1, FN1, CLDN5, FADS2, CDH2, PPP1R12B
